cerebellar atrophy, developmental delay, and seizures
Rattus norvegicus, Alliance of Genome Resources disease annotations

An autosomal recessive intellectual developmental disorder characterized by cerebellar atrophy, seizures, and severe developmental delay, including the inability to walk and speech limited to a few words only, that has material basis in homozygous mutation in the KCNMA1 gene on chromosome 10q22.

Identifier: DOID:0070740
Synonyms: CADEDS
Parent terms: is a autosomal recessive intellectual developmental disorder; is a epilepsy; is a Developmental Disabilities; is a primary cerebellar degeneration
Evidence codes: IEA electronic annotation

Associated genes (1):
- Kcnma1 (potassium calcium-activated channel subfamily M alpha 1): implicated via orthology, IEA based on KCNMA1 (Hsa)
